# JUN phosphorylation (GO:0007258)

Organism: Mus musculus
Source: miEAA, GO Annotations indirect mature

microRNAs (8):
mmu-miR-3572-3p mmu-miR-143-3p mmu-miR-136-5p mmu-miR-149-5p mmu-miR-223-3p mmu-miR-1955-3p mmu-miR-26a-5p mmu-miR-203-3p
